Organism: Homo sapiens
Source: Harmonizome dataset DISEASES Text-mining Gene-Disease Association Evidence Scores
Set type: disease
Association: gene-disease associations from automated text-mining of biomedical literature
Measurement: association by text-mining

Genes (13):
LRRC4C SLC22A3 NUTM1 SOX17 ADGRV1 POU5F1 SALL4 AFP ALPG ALPP ALPL NANOG FICD

Gene set: extragonadal germ cell cancer
A germ cell cancer that derives_from germ cells that are found in areas of the body other than the ovary or testicle. The tumors originate in the sperm forming cells in the testicles or egg producing cells in the ovary. (Human Disease Ontology, DOID_4717)
